# tRNA (guanine(26)-N2)-dimethyltransferase activity

Organism: Macaca mulatta
Source: Gene Ontology annotations
Aspect: molecular function
Evidence codes: IBA biological aspect of ancestor; IEA electronic annotation

Catalysis of the reaction:guanosine(26) in tRNA + 2 S-adenosyl-L-methionine = 2 H+ + N(2)-dimethylguanosine(26) in tRNA + 2 S-adenosyl-L-homocysteine.

Genes annotated directly (1):
- TRMT1 (tRNA methyltransferase 1): enables, IBA; IEA

Identifier: GO:0160104
Synonyms: tRNA (guanine(26)-N(2))-dimethyltransferase activity; tRNA (guanosine(26)-N(2))-dimethyltransferase activity; tRNA (m(2)2G26)dimethyltransferase
Parent terms: is a N-methyltransferase activity; is a tRNA (guanine) methyltransferase activity
